Term: granulomatosis with polyangiitis
Species: Homo sapiens
Database: DISEASES (Jensen lab), experiments channel; confidence from 1 to 5
Description: An autoimmune disease that is characterized by necrotizing granulomatous inflammation of the upper and lower respiratory tract, glomerulonephritis, vasculitis, and the presence of antineutrophil cytoplasmatic autoantibodies (ANCAs) in patient sera, and is located in lung, located in kidney, located in skin resulting from an autoimmune attack by antineutrophil cytoplasmic antibodies against small and medium-size blood vessels.
Identifier: DOID:12132
Synonyms: necrotizing respiratory granulomatosis; Wegener's granulomatosis; Wegener's syndrome; Wegener granulomatosis; Wegener granulomatosis, formerly; WG
Parent terms: is a autoimmune disease of blood; is a interstitial lung disease; is a skin disease; is a kidney disease; is a Anti-Neutrophil Cytoplasmic Antibody-Associated Vasculitis

Genes annotated directly (2):
- SEMA6A (semaphorin 6A): confidence 1, TIGA
- COMMD10 (COMM domain containing 10): confidence 1, TIGA

Genes annotated directly: confidence 2, TIGA (4):
HLA-DOA COL11A2 HLA-DPA1 HLA-DPB1
